Organism: Homo sapiens
Source: Orphanet rare diseases and associated genes

Associated genes (1):
- UCP2 (uncoupling protein 2): disease-causing germline mutation(s) (loss of function), PMID:19065272 PMID:25733449

Disease: Hyperinsulinism due to UCP2 deficiency
A rare form of congenital diazoxide-sensitive diffuse hyperinsulinism due to UCP2 deficiency and characterized by hypoglycemic episodes from the neonatal period, a good clinical response to diazoxide and a probable transient nature of the disease with spontaneous resolution.
Identifier: ORPHA:276556
Parent terms: is a Diazoxide-sensitive diffuse hyperinsulinism
